# pretibial dystrophic epidermolysis bullosa

Organism: Xenopus tropicalis
Source: Alliance of Genome Resources disease annotations
Evidence codes: IEA electronic annotation

An epidermolysis bullosa dystrophica that is characterized by recurrent blistering and scarring, mainly in the pretibial area and that has material basis in heterozygous or compound heterozygous mutation in the type VII collagen gene (COL7A1) on chromosome 3p21. The lesions often show lichenoid features. Pretibial epidermolysis bullosa is allelic to autosomal dominant and recessive dystrophic epidermolysis bullosa.

Associated genes (1):
- col7a1 (collagen type VII alpha 1 chain): implicated via orthology, IEA based on COL7A1 (Hsa)

Identifier: DOID:0080988
Synonyms: Epidermolysis Bullosa Dystrophica, Pretibial; pretibial DEB; Pretibial Epidermolysis Bullosa
Parent terms: is a epidermolysis bullosa dystrophica
